Relations of Homo sapiens CDCA3 in MSigDB transcription factor motif sets, through Pathway Commons

CDCA3 has its expression controlled by CEBPG; ELF2; ELK1; LEF1; MAZ; MYB; PCBP1; REPIN1; SP1.